# Signaling by GPCR

Organism: Homo sapiens
Source: Harmonizome dataset Reactome Pathways 2014
Set type: pathway

Genes (1077):
LPAR6, VAV1, FZD8, GNAT3, MC2R, PDE3A, HRH3, OR1I1, WNT10A, SHH, PTH1R, OR14I1, KRAS, OR56B2, APLN, OR11A1, OR9A1P, OR2W3, OR2AJ1, MAP2K1, OR51J1, GNAS, OR51B4, ADCY7, PPP2CA,
OR51B6, OR56A5, S1PR4, RAF1, INSL5, PF4, OR2AP1, GNAI1, FFAR4, OR4C12, OR2B6, RGS20, OR8G2P, OR5D18, OR10AC1, OR1F1, OR4P4, ADM, GPRC6A, OR5P2, NPFFR2, OR8H1, NPSR1, ADCY1, OR52M1,
GRM3, OR5B21, DGKH, NPY4R, IL6ST, OR4A8, PRKCQ, OR5T1, OR4D6, SCTR, TAS2R30, GPR37L1, RGS9, EDN1, IL6, OR2D3, PDE8A, OR4E2, OR2M5, ADORA1, NPY2R, OR4N2, APLNR, PROKR1, OR7G1,
GNAL, OR4M1, OR52N5, NMUR2, CCL21, OR13C5, OR10J4, OR4A47, OR10P1, OR51Q1, GRK5, OR51E1, ROCK1, RXFP3, TAS2R50, GRM4, OR3A3, RGS12, OR2AG1, PRKAR2A, SCT, OR5B17, OR52I1, OR5B3, GNG8,
OR6C74, RAMP2, TRHR, OR2T33, OR10G2, DGKZ, CCR8, TAS2R4, TAS2R31, PDE1A, OR1L4, OR5J2, OR4D11, XCL2, GRPR, OR1D5, OR2W6P, OR51I1, MLN, OR6T1, OR7G2, ADCY9, OR10J1, OR52Z1, P2RY14,
FZD3, PENK, OR9A2, IL3, RGS2, IL2RB, OR7G3, P2RY4, OR2L5, PRKACG, OR10C1, SST, OR5D14, OR7A2P, GNA13, PRKACB, P2RY1, OPRL1, OR10H1, ARHGAP4, OR2T27, LPAR2, OR5H15, OR9Q2, OR1F2P,
RASGRF2, POMC, IAPP, MAP2K2, TRIO, RLN2, OR6K6, CCL11, EDNRB, DGKB, OR4K1, HRH4, ECT2, TAAR3P, BRS3, OR1S2, OR4F5, OR5AU1, OR2J3, OR5M9, OR2A12, CCL7, NPY, PROKR2, CHRM2,
HCAR3, OR10H3, OR9G9, ADCYAP1R1, RGS14, OR1M1, GIPR, OR5M3, DRD4, OR52L1, GNRH1, PPP1R1B, OR51B5, ACKR1, S1PR1, GHRL, ADCY3, ARHGEF12, OR8B3, PTAFR, LHCGR, OR13D1, PPP2R1A, OR2B8, CHRM3,
OR13C2, PDE3B, OR10G7, TAS1R3, XCR1, ABR, OR2T1, OR11H6, PDE10A, OR8U9, IHH, MC5R, RAC1, CXCL6, LHB, OR10G6, OR3A4P, HTR1B, AGTR2, PDE1B, OR51B2, OR2A5, GNGT1, VIP, OR2T7,
OR2S2, ADORA2B, TACR1, ACKR2, RXFP4, OR4C45, CXCL9, OR4K5, PTGDR, PRKCD, OR10X1, OR8B4, OR4A15, OR8U3, C5AR1, DGKQ, OR13H1, OR1J2, OR52K2, OR6B3, TAAR5, RGS10, GALR2, PTGER4, OR6X1,
PDE11A, OR4K17, OR6S1, PRLH, OR4M2, PDE7A, PMCH, PIK3R6, GALR1, OR4S2, WNT11, QRFP, ADCYAP1, OR4A5, OR10R2, FZD2, OR13C9, OR10H4, WNT8A, EDNRA, C5AR2, PIK3CD, CXCR6, OXER1, CALCRL,
OR10W1, OR52N4, PIK3R5, DGKI, GNG13, OR13C4, CXCL5, GNG2, OR51L1, OR9I1, S1PR3, OR4C13, GNA11, CALCR, PPP1CA, F2RL3, IL5, OR8B2, OR51V1, OR4F15, OR2B11, OR52K1, OR5L2, OBSCN, TAS2R42,
OR1J1, UTS2, PTCH2, PSAP, OR1P1, CX3CL1, GAB2, PPP2CB, OR8I2, ARHGEF18, KNG1, OR1Q1, OR10K1, OR2AK2, OR8G1, WNT8B, HTR2A, CASR, OR4K3, HTR7, OR2M4, FFAR2, OR2T4, PRKACA, ARHGEF2,
FZD10, RLN3, GABBR2, PTH2R, HTR2B, OR1F12P, HRAS, OR2T11, OR6C1, PRKAR1B, CRHR1, IL5RA, MC4R, CXCL13, OR1D2, HBEGF, OR4D1, CCL28, PPBP, GPR68, OR4D9, RAC2, OR5H6, GNGT2, CCL5,
OR5AK2, FPR1, DRD5, NET1, PYY, TAS2R43, DGKK, PDE4C, OXGR1, OR2M3, OR1A1, OR6J1, GABBR1, OR52E5, OR4B1, OR5K1, PNOC, OR2T10, OR10A4, PRKCG, PRLHR, CALCA, OR5F1, PTPN11, AVPR2,
ARHGEF3, GRM1, PIK3CA, OR5A2, TAS2R38, ADRB3, OR5D13, TRPC7, PLCB4, RXFP1, FZD5, TAS2R39, OR4D10, OR1L8, OR14C36, DGKE, OR51A7, OR52E1, GNB5, WNT5A, OR4A16, GNG3, RGS6, OR9G1, OR13G1,
ACKR3, CCL23, ADRA1D, OR5K2, TAS2R1, OR52I2, RRH, PLCB1, PTGFR, OR1L3, CCR3, OR6C3, OR5B2, OR51S1, HRH1, OR52A4P, OR52P1, OR4Q2, TRPC3, RASGRP1, HTR2C, MC1R, LTB4R, ARHGEF16, SHC1,
OR1C1, OR52R1, OR5C1, PIK3CG, OR4C46, CCL3L1, FGD4, OR5M8, OR10A6, OR10V1, TACR3, OR2W5, OR4C11, OR52N2, OR5H1, OR2H2, PLXNB1, GNG5, AVPR1A, CSF2RA, WNT9B, CCL17, PTGIR, OR1J4, OR1E1,
FZD9, TAAR1, OR13F1, OR5AS1, OR6P1, CX3CR1, OR10G8, F2RL2, CXCL12, C3AR1, VIPR1, BDKRB1, OR56A1, OR4D2, OR5A1, OR5I1, CNR2, CCL19, GNB4, TAS1R1, OR10A2, C5, OR5AR1, OR4F4, OR9A4,
HTR6, HRH2, MC3R, ARHGEF17, CXCR1, GNAZ, VAV3, OR6C68, HTR1F, WNT7A, MGLL, SSTR1, OR10AG1, ADRA2A, TAS2R7, MCF2, RXFP2, GNRH2, FGD1, OR2J2, OR56B4, GNA12, OR8G5, RGS7, JAK2,
OR7D4, OR52L2P, OR1E3, OR56A4, OR10H2, F2R, CALM1, OR14K1, ARHGEF11, ADGRE5, TAC3, P2RY12, TAC1, OPN1LW, OPRM1, GNB2, CNR1, OR8S1, NMS, P2RY2, PROK1, GNA15, GPER1, OR2M7, PTH2,
OR6K2, OR7A10, ADRB2, AKAP13, OR10Q1, TAS2R19, OR2G2, OR8H3, OR2I1, TAS2R40, SSTR2, FPR2, OR2K2, NPS, OPN1MW, OR2L13, PROK2, MCF2L, OR2T12, OR5H2, GALR3, UTS2R, ARHGEF1, ADRA2C, PDE7B,
OR10A5, PRKCE, HCAR2, OR52N1, WNT7B, RHO, F2, OR2L2, CYSLTR2, OR5AP2, OR2B3, TIAM1, NRAS, OR4D5, DRD3, CXCL2, HTR1A, KISS1R, GNG4, OR52E8, OR52W1, P2RY11, OR6N2, UTS2B, P2RY13,
OR8H2, OR2V1, OR2T29, ANXA1, OR2A14, OR5K3, MCHR1, PDPK1, CCL25, GLP1R, CREB1, VIPR2, OR13C8, CCKAR, OR6C70, TAS2R14, AVPR1B, GPR132, CXCR3, PIK3CB, PLEKHG5, OR2Z1, GNRHR, OR11H2, MCHR2,
GPR37, CRH, MAPK7, OR10G3, OR52A5, TAS2R13, OR2T5, OR51F2, IL2RG, OR1L1, ARHGEF25, OR5M11, GLP2R, RGS21, CCL22, OR5AN1, NMUR1, OR10D4P, TAS2R60, OR5AC2, CCR1, OR13J1, OR12D3, OR13A1, ARHGEF7,
NMBR, DRD1, OR2M2, PDE4A, NMB, OR4C15, QRFPR, PDE1C, GPR17, OR5M10, CCR9, OR4A4P, OR56A3, OR10D3, OR5B12, HTR1E, LPAR4, TRPC6, KALRN, FSHR, HTR1D, OR6C76, ADGRE1, GCG, PTGER1,
CHRM4, WNT6, SOS1, SSTR3, RGS17, OR5T3, ITPR1, RPS6KA2, PIK3R1, OR11L1, OR10J3, CCL4, ADGRE3, OXTR, RPS6KA1, OR52E2, OR10J6P, RGS19, PPP3CB, OR4X2, PDE4B, OR8D4, SOS2, OR4X1, TBXA2R,
CCR10, OR51E2, NPW, TRH, RASGRP2, OR1S1, KISS1, OR8B8, ADCY8, OR14A16, RGS11, RGR, OR6C2, OR1D4, GRK2, OR2C3, ADM2, OR4C5, PIK3R3, EDN3, OR11H7, PDE2A, JAK3, GRM6, EDN2,
OR10A3, ITSN1, OR7E24, OPRD1, HCRT, CXCR2, ADRA2B, GPR18, OR52J3, CSF2RB, HCAR1, NTSR1, FPR3, OPN1SW, OR5W2, CHRM1, GPBAR1, CXCL10, TAS2R41, ADCY5, FZD7, PRKAR2B, PTGER3, OPN5, EGFR,
TAS2R20, WNT4, OR10J5, PRKAR1A, ARHGEF4, OR6V1, TAAR6, OR4K13, PRKCB, SSTR4, OR2A2, OR2T8, WNT2, OR5T2, ADRA1B, OR51G1, PLCB3, OR2G6, PDE4D, CXCL8, IL2, OR7C2, OR52H1, OR6N1, MAPK3,
OR5P3, OPN4, OR14L1, OR2A7, LPAR3, AKT3, OR8D1, MAPK1, PTGER2, OR2A1, OR6M1, PTGDR2, OR6B1, GNG12, RGS18, NMU, PTH, INSL3, ADGRE2, GHSR, OR6K3, RGS1, TAS2R45, YWHAB, PPP3CA,
FZD6, MTNR1B, GCGR, AGTR1, VAV2, CAMK4, OR8B12, OR6A2, CYSLTR1, OR5K4, SMO, OR9G4, RHOA, OR2W1, ACKR4, ADCY6, PDE8B, TAS2R3, GNAT2, PLA2G4A, FZD4, OR51G2, OR4C6, OR52B6, S1PR2,
TAAR2, OR2F1, OXT, OR2L8, OR8J1, OR1N2, LPAR5, PLEKHG2, OR8J2, CXCL11, GRM2, OR4F6, HEBP1, OR2L3, DAGLB, CXCL16, OR2C1, ROCK2, GPR55, OR4F3, CXCR4, OR3A2, S1PR5, HTR5A, OR1N1,
OPRK1, OR4K2, HCRTR1, CCR7, OR4N5, ITPR2, DAGLA, CGA, OR8U8, BDKRB2, OR5L1, NTSR2, PTCH1, OR8K1, OR13C3, RAMP3, PPP3CC, GAL, RHOG, OR7D2, OR11H1, OR4F17, ADORA3, OR2AG2, PLCB2,
OR4S1, TAS2R5, OR9Q1, DRD2, OR1L6, OR2A4, OR11H4, GNB3, OR10A7, OR10G9, CCR5, PIK3R2, C3, OR10H5, OR1G1, HTR4, WNT2B, NPFFR1, OR7C1, OR2F2, GRM7, OR5G3, OR2G3, OR4Q3, GNG10,
CALCB, OR4L1, OR51I2, DGKD, NPY1R, AKT2, NPBWR1, ITPR3, CCL2, OR10AD1, OR6B2, OR7A5, FGD2, OR5V1, OR9K2, TAS2R9, CRHR2, OR3A1, TSHB, OR11G2, OR4K15, LPAR1, OR4E1, TAAR9, IL2RA,
WNT3, OR5M1, GRM8, GRP, OR8J3, OR2D2, CCR6, TIAM2, OR51F1, CCK, DGKA, ARHGEF6, OR2T34, PPP2R1B, AVP, CDC42, OR1E2, CCL20, HCRTR2, SUCNR1, TAS2R10, TAS2R16, F2RL1, WNT10B, DGKG,
GPR31, MTNR1A, CCL3, TACR2, OR6F1, OR4N4, CCL27, MMP3, PPY, CCKBR, OR2A25, OPN3, OR6Q1, IL3RA, CDK5, ARHGEF9, P2RY6, OR52B2, SSTR5, FFAR3, OR52E6, ADRB1, OR4F21, WNT16, GNAI3,
OR6C4, GNRHR2, OR8D2, PPP2R5D, GPR4, ADCY4, OR14A2, OR6C75, OR5AC1, GNA14, CXCR5, OR2T35, GNAQ, OR51H1, RPS6KA3, RGS8, RHOB, CCR4, CCRL2, PTHLH, IL6R, OR12D2, OR4C16, OR2J1, GNG11,
GAST, OR10T2, RAMP1, OR8K3, CCR2, OR8A1, OR6C65, GHRH, OR8K5, GRM5, XCL1, OR10G4, NPY5R, CXCL1, OR52B4, OR2AE1, FSHB, OR4K14, FGD3, OR2V2, OR5H14, RHOC, PDYN, RGS4, PPP3R1,
OR1A2, WNT3A, GIP, NTS, TAS2R46, MLNR, SAA1, OR5AL1, NPFF, GNG7, OR1B1, GPR65, OR2H1, OR7A17, CSF2, OR56B1, TAS2R8, LTB4R2, OR1K1, OR8U1, OR5D16, OR2B2, FZD1, GNAI2, GPR39,
OR2Y1, OR2T2, FFAR1, OR52A1, P2RY10, OR2T6, OR51A4, OR10K2, GHRHR, NPBWR2, GNB1, OR51T1, CCL16, ADCY2, APP, GRB2, TYK2, NGEF, CDK1, DHH, NPB, OR10S1, OR51D1, AGT, JAK1,
OR6Y1, OR2AT4, CXCL3, PRKCH, GNAT1, OR6C6, OR52D1, OR5AK3P, OR4C3, ADORA2A, OR52E4, CHRM5, OR51A2, TSHR, WNT9A, PRKCA, OR2T3, TAAR8, ADRA1A, OR51M1, GNAO1, OR10Z1, WNT1, CD55, AKT1,
OR14J1, TAS1R2

Link: http://www.reactome.org/PathwayBrowser/#/R-HSA-372790
